TMED4
Homo sapiens, Enrichr library BioPlex 2017

Set type: proteins that physically interact with the named protein or belong to its complex
Resource: http://bioplex.hms.harvard.edu/

Genes (12):
- HTR3C (5-hydroxytryptamine receptor 3C)
- TMED3 (transmembrane p24 trafficking protein 3)
- TMED10 (transmembrane p24 trafficking protein 10)
- LIPG (lipase G, endothelial type)
- GORASP2 (golgi reassembly stacking protein 2)
- IL13RA2 (interleukin 13 receptor subunit alpha 2)
- TMED2 (transmembrane p24 trafficking protein 2)
- SCN3B (sodium voltage-gated channel beta subunit 3)
- FGF3 (fibroblast growth factor 3)
- CHST8 (carbohydrate sulfotransferase 8)
- CDK5RAP3 (CDK5 regulatory subunit associated protein 3)
- SPPL2B (signal peptide peptidase like 2B)
